# TLX2 (T cell leukemia homeobox 2)

Organism: Homo sapiens
Source: ChEA3 tissue library, colon
Content: genes co-expressed with the factor in samples of this tissue

Co-expressed genes (300):
FAM194C, RWDD4P1, NAP1L1P2, RP11-45H22.1, SERBP1P1, SEPHS1P1, RP11-357G3.1, UNC93B6, PCMTD1P3, AC009963.6, AL022578.1, U51561.1, RP11-10G12.2, SF3A3P2, RP11-356C4.6, CTD-2301A4.1, HMGN1P38, OMP, FTH1P11, PPP1R26P1, BFSP2, SHCBP1L, RP11-318A15.7, RP1-47A17.1, CARTPT,
HNRNPA3P5, NPY5R, RP11-302B13.5, RP11-249L21.4, TAGLN2P1, RYKP1, PDCD5P1, AC092066.6, RPL26P30, RPSAP70, ACTG1P18, RP5-875O13.7, RP11-425L10.1, RP11-87C12.2, SNX18P12, KRT18P1, HNRNPA1P12, RP11-340I6.6, ZNF285BP, RP11-512F24.1, RP11-514O12.4, SPDYE8, NBPF2P, FAM209A, RP11-603B24.2,
LETM1P2, GLI1, AL358113.1, RP11-204C16.4, LRRC73, GS1-124K5.10, AKNAD1, RNF152, RP11-54F2.1, RP11-1223D19.2, GYPB, EXD1, FABP5P11, AC007256.5, F8A2, CTB-50E14.5, SPPL2B, RP3-437C15.1, RP11-47A17.2, PAICSP1, RP11-473P24.2, OR52I2, GS1-124K5.9, FTH1P20, FLJ42102,
FAM120A2P, AC074367.1, MTND4P30, MTATP6P11, H3P26, EIF4EBP2P2, HSPD1P18, RP11-655M14.4, FAM8A5P, CTD-2275D10.2, MYBPC1, RP11-356I18.1, ARHGAP42P3, AC079355.1, AC136616.1, ABLIM2, RP4-635A23.4, CTD-2501B8.1, RARRES2P11, FXNP2, NOS1AP, GAPDHP68, SERINC4, SHANK2, RP11-958N24.1,
EGLN1P1, RSL24D1P1, AC024067.1, RP11-535M15.2, HNRNPA1P33, CH507-396I9.7, CTD-2666L21.3, CDCA4P2, RP11-213G2.3, GDF7, RP11-43P8.2, CTD-2522E6.4, CUL9, PPARGC1B, PRELID1P4, RBM18, RP11-110J1.2, AC007899.3, DUSP15, PPP1R26P4, ANKRD24, RP11-80I15.1, RABGGTB, SUMO1P4, HMGB1P39,
CIART, RP11-763B22.11, HRNR, GULOP, HSD3BP5, MARCKSL1P1, AKR1C4, EEF1A1P14, CTC-507E2.2, GPR85, RHOQP2, PKD1L1, AGBL4, RP11-767C4.1, GSTM5P1, RHBDF1P1, BNIP3P28, WFIKKN2, WASF4P, RHBG, MAGIX, SPDYE11, RP11-424M22.1, RPL31P63, RPSAP45,
ATP5MGP6, RPSAP26, WFDC8, RTEL1P1, MAGI3, RP3-342P20.2, SPDYE9, RP11-647O20.1, OR5C1, ENO3, RP11-666O2.4, PPP1R11P1, CH17-125A10.1, RP11-296O14.1, RP11-138C24.2, RP11-1212A22.1, RP11-731D1.3, RP11-708J19.3, TTC21A, HOXA4, FOXB2, TRBV22OR9-2, C19orf48P, RP11-49K24.9, RP4-630C24.1,
HSPE1P25, ANKRD20A11P, TPI1P3, RPL7P21, MMP23B, RNF11P2, MYO7B, RPS7P11, AC093166.2, ISLR2, MTND5P20, MESP2, POM121L14P, ABL2, BMPR1AP2, PDCD6IPP1, OLA1P2, RP5-827A12.2, KLK4, RP11-457D20.2, SCTR, PKD1, FSCN1P1, AC007318.5, HES7,
AC007679.4, TSC1, RP11-51L5.7, HIC2, NEDD8-MDP1, RP11-316K19.3, AC006466.5, KHDC1, RP3-389A20.5, RP11-178L8.4, RP11-338L22.3, DAPL1, PRKACG, CTD-3236F5.1, RP11-82O19.2, RP11-178C3.7, HNRNPKP2, TRMT112P6, GS1-124K5.12, GALR2, TMC5, SPMIP8, RP11-365D9.1, DAND5, FAM9B,
MTCYBP32, GPRASP3, KDM4B, WNK2, INSR, RP11-49K24.6, SIPA1L3, FCGR2A, PCDH11X, PRSS42P, RP11-368J21.4, MLNR, TMCO2, RP4-566D2.1, NLRP14, PPP1R12BP1, RP13-150K15.1, CTB-113I20.1, TRAPPC12, ZNF98, RP11-255B23.1, NT5CP2, PPP1R37, XKR6, BANF1P4,
VN1R84P, TNRC18, TRAV22, SPDYE12, ENPP7P12, HIGD1AP17, USP43, ZNF575, SSR4P1, RP11-1236K1.8, AC079987.2, RP11-167P22.4, ZNF887P, AC004854.5, ELOA2, HSP90B2P, RP11-835E18.4, DNAI7, RP11-829H16.5, PTTG1P1, RP11-368J22.2, NIM1K, XXBAC-BCX105G6.12, GRIN2C, RP11-452N17.1,
CCDC116, SCAND3, PRSS48, CTD-2384B9.1, AMIGO3, RP11-432B6.1, MTRNR2L5, ARHGEF10L, SPACA4, RP11-250H24.2, RP11-456J20.1, RP11-458I4.2, LMTK2, FEZF2, SOWAHD, NACAP8, EXD3, RP11-129G17.2, MTRNR2L9, RNASE7, SPATA45, MTMR7, CNNM2, RP11-812I20.2, WASH4P
